Organism: Homo sapiens
Source: Harmonizome dataset GeneRIF Biological Term Annotations
Set type: biological term
Association: gene-biological term associations from literature-supported statements describing functions of genes
Measurement: association by literature curation

Genes (7):
AGTR2 CSF3 GSK3B MTOR RHEB RPS6KB1 ZBTB16

Gene set: p70s6
